MYC H1HESC HG19
Homo sapiens, ChEA3, ENCODE ChIP-seq library

Content: genes bound by the factor in one ENCODE ChIP-seq experiment

Putative targets (2708):
FAM99A, FAM50A, DPYSL3, NKAIN1, OR2T34, PRSS3, SNRPB2, WDR24, LRIG3, CENPK, ST3GAL4, ANGPTL2, PACRGL, TMCO6, PARP1, SHMT1, MRPS18C, TADA1, CREB5, TAF5L, FBXO22, FANCL, MC3R, RSAD1, CFAP74,
DYNC2I2, IMPA1, RAB40B, SNTB1, GRN, MEGF9, MIR3689E, LITATS1, SYT9, TPSAB1, PRPF19, TPTEP1, CMPK2, SMC5, LYRM7, XRCC1, SMS, SYT11, ZNF83, CLCN7, HMGXB4, RECQL5, OTULINL, CPZ, TMEM160,
SLC38A7, IL3RA, USP19, KHK, CEP78, SLURP1, IBA57, COX5B, MRPS26, CSPG4, TTBK2, SRP19, DZANK1, ASF1A, ABCA17P, CIAO2B, SYNJ2, IDS, BEND3, NKTR, CIB1, NOB1, GARRE1, XPO7, RTN4R,
TBCB, RPL18A, MIR515-1, THRA, ZNF697, NRAS, SLC12A8, DOLPP1, TATDN3, C1R, MIR135B, DEF6, DDX41, SYP, ADAMTS5, NDNF, LSM10, MOXD1, B3GALNT1, RPL37, ZNF235, MIR3689B, PRDM10, MRPL21, BOD1L1,
BCOR, THAP6, NEAT1, FOXJ1, ATF6, SRSF7, ECH1, MIR4728, LINC00221, CYP2B6, TAS2R39, OTUD5, CLASRP, SLC39A11, ABHD11, BTD, FSIP1, ST8SIA2, SGSM2, EEF2K, MGAT5B, ANAPC16, FBXL21P, CCDC122, POFUT3,
TBC1D22A, UBA6-DT, SLC29A2, FBXW11, NOL4, MIR3618, ACSF2, ARSK, TTI1, PUS1, MIR329-1, MT1A, YBEY, PMVK, ORC6, DNAJC27, RIOK1, ZFP36L1, THBD, TOX4, ANO6, ADAMTS14, MARVELD2, PKN3, SBNO2,
MINK1, ABCF2, MRM2, PARK7, PSTPIP2, MXRA5, GLB1, SCNN1B, MIR4777, ALDH4A1, DIDO1, XAGE3, PTS, ZBTB48, RAB41, MIR1538, LRRC73, THUMPD3, UBL7, ERCC1, API5, MRPS25, ZNF256, TPD52L1, ZFP1,
MFHAS1, FAM47C, CORO1C, MPZL3, PDF, PGLYRP3, CCNE2, IFI27L1, P2RY10, DUSP21, NET1, COG3, SPRY4, SRRM1, PCDHGA4, POMT1, STEAP1B, CLCNKA, SRPK3, ACADSB, TTC33, RUFY4, COG2, USP35, STK26,
SIX1, GGCT, ITSN2, FOXA3, PLEKHG4B, TNFRSF21, ACTN2, ASB11, CEACAM4, MOCS3, GASK1A, ZPR1, NSRP1, FGGY, DHTKD1, OR1L6, ZNF157, FBXW5, INPP4A, CCDC7, PET117, DPH5, RPL13, TUBB2A, HNRNPUL1,
FAM224B, FOLR3, GPATCH4, AGAP2-AS1, NAA15, ULK2, SPATA20, RBM10, KDR, SMIM10L2A, HNRNPCL1, NPM1, CD63, VDR, FUT9, COPS7A, TAC1, GPRASP1, BCAT1, PLA2G6, RGN, REEP4, AFG1L, RPL23A, SLC35E3,
SP1, MRPL38, SNHG1, GTF2B, RTL5, GLO1, NUTF2, AGGF1, SNRNP48, HLCS, TMBIM4, SORBS1, AP4B1, SENP7, GSPT2, SNORD54, ZNF526, MGAT2, TTLL9, AKAP8L, GPHA2, HEATR6, YTHDC2, HARS2, AZU1,
PRR5-ARHGAP8, PDIK1L, ERCC3, CBR4, TMEM59, HMGN3, RIBC1, PDCD2L, MIR663A, ZNF443, FLAD1, SLC7A5P2, RPLP2, MCF2, ATP6V0E1, MYB, SEC23B, APBB2, SLC6A10P, AIMP2, DDR2, WLS, CWC15, MIR3907, TMEM184A,
EXD2, CDC42SE1, GABRA2, REXO2, DHX38, MYBL2, QTGAL, GSTZ1, PSMG3, PTPRN2, VGLL1, COQ9, PAX7, SNAI3-AS1, HSFX2, MAP1LC3B, ADM, VPS33A, PCDHA1, IFT172, XPNPEP2, ENY2, INCA1, FAM120C, CXCL6,
NOL10, MNS1, ID1, MPC1, DYNC2I1, UBE3A, MIR3648-1, IRAK1, IQCE, JMJD6, LTN1, ADAR, GNG7, MIR548AC, SPATA13, OR1B1, EXOSC3, BOLA3-DT, SH3RF1, SLC35A3, CHAF1B, BECN1, TMEM203, UBE2V1, YIPF5,
SEC23IP, HEXB, FER1L4, VAMP4, ADAMTS19, ETV4, WASHC3, TTLL13, DPPA4, MZT1, MAP1S, SLC30A5, NDOR1, SIRT6, VWCE, SF3B3, SNORD116-23, DHODH, CKAP5, MRPL52, PRP4K, KCNK17, PRKAA1, POLE4, BACH2,
OR52L1, DCHS2, LRRC40, SLC26A9, DLG3, HOMER2, MIR4722, PRSS33, NECAP2, MRPL47, GALNT9, LNX1, RSBN1, RHOA, TPRX1, RNF130, MIR380, FAHD1, MIR4470, MIR762, NUP85, MAP4K5, DHRS13, SRRM4, NCOA5,
SNAPC2, C1QBP, GFUS, KBTBD7, CCDC25, MBTPS2, ADAM10, SLC25A51, WDR3, SP4, BRF1, YTHDF3, TTTY14, XG, RMI2, LAMP1, LDHD, DRC3, KPNA1, KCNA5, GGACT, CCDC169, CPSF4, INTS5, ASB9,
HADHB, MIR23C, SYS1, NUDT4B, HDHD2, MYBBP1A, ATPAF2, CALR3, BLOC1S5, TCEAL4, ZC3H7B, LARP1, FAM167A, SIRAL1, CDC37, HBG1, NME2, HSPA9, PKN2, FKBP8, PGD, RDH14, SNX3, BEND2, DNAH12,
EMC8, ANKRD34B, NSUN3, PGBD4, NOP56, SMPDL3B, KLHL12, MMS19, RPS13, MDK, MMP21, METTL2B, RRS1, NTF3, RABEPK, SNAI3, TMEM255A, BCO1, CTF1, KCNMB2, PIGG, MIR503, ZCCHC4, KBTBD4, UTP15,
ROMO1, ERI1, IQCF5, MED9, RAB24, TAB1, MAGEA6, CKAP4, ZNF202, COPS2, TUSC2, ELN, FAM114A2, POLDIP2, RPL18, ERLIN2, PPP4R3A, KLHDC7A, HTATIP2, NR3C2, AKR7A3, TMEM198, AOC3, OR10A3, RPL10A,
DVL2, TMEM185A, TNFRSF8, RNF141, FNIP1, GGA2, PNMA5, WFDC3, FDX2, HPS1, PNKP, COX8A, CCDC134, HACE1, MIR4745, GRM2, IRF1, ZKSCAN1, COMMD2, RAPGEF6, KIF5A, MT1JP, FCMR, SNRNP200, SKAP2,
UBA52, VPS4B, JUN, HNRNPLL, C1D, NSUN6, ALMS1, SPAST, RBM15B, MRPS15, SMPD2, DEPDC1B, RNF208, RANBP6, TTTY6, AMDHD2, ZNF114, MDS2, KDM5A, ARAP1, NHP2, MT1H, BIVM, RAB7A, KCNN3,
GALNT2, POMT2, MCCC1, CD99L2, STK10, CDCA5, OR1E2, BRMS1, NR4A3, ZNF746, ARHGAP33, MTHFD1, GPRC5A, UCHL5, MAGOHB, ZSCAN22, HINT3, TSSK3, MTX1, WDR13, MCM10, TARS3, ZNF610, MIR379, SRSF1,
SLC26A2, CUL2, PABPC1L2A, IGSF9B, ZNRF2, CD300A, RAB9B, KIF22, NCCRP1, GALT, H2AX, SPRY1, RPL31, TSHZ2, DHX37, ABCB6, MAK16, GSEC, POLR3H, FGD6, MED12L, FASTKD4, PHF21A, MCM8, KRTAP10-1,
BCL2L11, CNST, DCAF12L2, GPAM, CDC73, CHTF8, ACD, IL9R, HS6ST3, ZNF215, ACP2, SDR39U1, BUD13, EFCAB11, ASB8, CCAR2, MED8, GOLGB1, ZNF805, COX18, OR2S2, RASAL2, CALHM2, ZNF37BP, ZNF282,
SOX12, ANKRD44, TRAPPC4, USP15, IFNLR1, BMAL2, TMTC4, TMEM183BP, CEP135, UBE2E2, RRP15, DARS1, RHCG, SPOCK2, RAMP2, SGSM3, MIR4685, NDUFB6, ARCN1, NUP54, ZNF221, ATP6V0A1, SLFN13, SNHG11, CLCN3,
IL2RG, ITPRID2, DEPDC7, DDX55, ACYP1, NFIC, NRROS, CHCHD1, ZNF839, ENTR1, DLEU1, MRPL45, PAGE2B, SNTB2, IGF2BP2, MYL12A, ZNF586, ANKRD40, GSX1, CDC27, ZNF551, MIR1908, FBXO38, SLC34A2, HNRNPA1L2,
TUBGCP4, SPATA7, MMRN2, NUDT1, GPR146, MIR515-2, SNX2, FASTKD1, ASAP1, LDHB, SOX2, BCRP2, STK11IP, SACK1H, LRRN1, MIR4717, MIR411, DACH2, SRSF4, PCDHGC3, MYBPC3, FOXS1, B4GALT7, CHTF18, TRO,
MRPL33, DGKE, GOLGA1, DGCR2, PREB, NABP2, MFSD11, LINC00471, LINC01816, TPRKB, DCP1A, ARFGAP3, DMAP1, PHF2P1, CLSTN2, TARBP2, TUBA1A, TBC1D3P5, XRCC5, ULK3, RFPL3S, NECTIN3-AS1, PCSK5, TGM7, GLT8D1,
SRPX, GSTA4, DDOST, LTF, PRPF4, COQ4, ADHFE1, MRM1, ZNF490, HEY2, PAFAH1B2, RIT1, GSTT2B, MCOLN1, LTO1, XTBD1, SUPT20HL1, NAPG, RAD52, RAB1A, VENTXP1, GAK, CYP4X1, UPK1B, TMEM106B,
IQCF2, FLRT3, THADA, LDOC1, TRAPPC2L, DCTN5, TAF2, TBCEL, UIMC1, PLPP7, LAMTOR2, MAF1, GRB2, NCOA3, NEURL2, DARS2, PLCXD2, NEK1, KRTAP3-2, ANLN, PGAM1, NRARP, MMUT, LZTFL1, CIAPIN1,
NCS1, HAGH, SHARPIN, DYNC2LI1, ZNF598, MAT2B, SH2D3A, PLRG1, PIP4P1, DTX3L, KRTAP10-3, TTTY1B, CLEC4GP1, ZBTB21, NDUFB10, PPP1R7, WSCD2, GHDC, ARPC1A, DDX31, ECE1, ADAM22, ETF1, RPS6KA4, RBM43,
FFAR3, NEMF, ADPRS, PCDHAC1, ADSS2, AP3M2, AMER1, DMXL1, NAA40, NCKIPSD, GPR26, TAGLN, GPR37L1, ILF2, MRPS24, MBTD1, AARS2, PDYN, PPIB, TBC1D5, ACTG1, TSR1, CYP2D7, C1RL, NUP188,
NSMAF, F7, GRK1, MIR3689D2, SACK1D, CIC, MYOM3, IER5, CHST13, CRLF3, MOCOS, OGFOD1, JADE1, GALNT11, ENKUR, METTL3, CBX1, ZDHHC24, BCLAF1, MIR3689A, CALB2, CEP43, HS1BP3, RBM8A, HPCA,
IVL, PEMT, CIDEA, PPFIA2, ALCAM, PCBD2, SLC25A5-AS1, MIR3180-4, RPL7L1, PIGT, MATCAP1, LUZP4, MEX3C, ABT1, GNS, HAUS1, MIR3912, ZNF185, ZNF148, MED10, NDUFA2, CRK, MIR299, NDUFA9, BIRC7,
ZC3HC1, ZDHHC13, C2CD2L, KIAA1143, FAM13A, LRATD2, TOP3B, SOWAHC, SAAL1, MIR3689C, SNAR-G2, GRM7, PLEKHA1, KRCC1, OR52I2, AFG3L2, ARSI, MIR4441, LINC00235, DRP2, UBE2B, ERICH6, POLR1F, RNF8, ZNF445,
SAFB, MTCH2, RAB34, NFIX, RPL39, CDC42EP1, FANCI, AQP12A, MIR4674, SIL1, ENDOG, SNORD114-14, IQCB1, CCDC57, FRMD8P1, ZNF649, CALM1, RNF112, CSF2RA, SDC2, LENG1, CITED4, LRRC8A, CREG2, GK5,
NDUFS3, NSUN5, SCN5A, KCNK15, ZNF549, PRORP, TSN, NSA2, RASSF2, CRBN, ZFAND1, CC2D1B, RB1, DDIT4, RAB3A, SH2D6, MIR1234, METTL2A, RNF146, SUB1, FGD4, SNORD114-13, RPS17, MIR3689D1, CAPN5,
NUDT16L1, ELOVL4, TRNP1, ALKBH4, TCP10L2, DUSP9, PRRT3, ACRBP, YJU2, GALNTL6, PGS1, APOBEC1, TIAL1, RBMS2, EIF3B, ZXDA, SLC7A5P1, METTL22, HMOX2, TMIGD2, NIT2, SNORD116-5, SNORD115-4, RNF123, SLC25A6,
MCM2, AKT2, HSD17B11, PCDHAC2, THOC1, CAPZA2, GXYLT1, GRAMD1B, HAMP, MIR7-3HG, PIGC, SLC39A9, LEMD3, TRPA1, NARF, VCPKMT, DCAF16, MCF2L, TRAPPC6B, ZNRF4, SPRED3, CAMSAP1, PAGE1, MRE11, RPS6KA5,
HSBP1L1, RCL1, KDM1A, PAPSS2, KIF1C, ZMYM1, NMD3, NPTX2, RNF32, TMSB15B, CCAR1, MIR503HG, CFAP43, MKKS, RBM4, ANAPC1, MRPL20, ZNF417, GRAMD1A, TUBA1B, SNHG6, WDR81, DDX19A, MIR149, UBE2L3,
LDLR, PIP4K2C, CLN6, ALDH16A1, APOBEC3D, IMMP1L, ESYT2, GLOD4, DMRTC1B, CCR5, GLDN, PRICKLE1, NUP205, PSMA3, SUSD2, IPMK, ISM1, UBALD1, CHAF1A, MAN2A1, LCE1D, F11R, CAST, SBSN, TMED7-TICAM2,
ZNF414, SLC25A4, KIFBP, CHRNA7, ANAPC10, FGF14-IT1, MIR4266, PCDHGB4, CA5B, STOML2, CNPPD1, NFE2L3, MIR3935, TAAR8, PRKRA, MIR208A, NEIL2, POR, MICAL3, MIR4701, SLX4, IKZF3, MARCHF3, JMJD1C, NTN3,
EID2B, ZNF582, SLC27A2, CSPG4P1Y, PIP4P2, RWDD3, ADCY9, MIR182, TSEN34, ITIH4, PIGQ, VGF, BPHL, ATG16L1, DCAF15, RPUSD1, DMRTC1, SNX20, ITGB8, ALOX12B, RPL5, MTMR7, TSPYL2, DAP, UFL1,
MOAP1, ARPC1B, TBL1X, MRPL22, PANK3, MICALL1, MRPL2, ARFRP1, AATF, PHF11, MIR3909, MIR31HG, NBPF3, NKX2-3, MYH10, GPR78, SNRPD2, SLC25A13, L1CAM, CCDC24, FMR1NB, CLCN4, ZNF573, POFUT2, GPR20,
COL28A1, SLC17A1, ZNF770, TCF24, MYO1F, DPEP3, RPS20, SEC16B, CHERP, STX12, ZNF92, NFATC2, EXOSC9, SCGB1C1, CHD8, STRN, WDR55, TADA2A, NPBWR2, SNORD116-6, SNORD115-3, SLC16A2, RPL4, EIF4E1B, PALS2,
GRSF1, THOC5, ALDH1L2, PYCR2, METRN, EDEM2, TP53, TXLNA, PARN, FDPS, PRKCD, ALDH18A1, GTF2F2, EFCAB10, IRS1, RNF31, BMS1P4, TRIM9, ABCB9, DYDC1, TYMS, NSMF, IL1RAPL1, TCP11L1, WAC,
CYP4F35P, KCND2, MIR4710, RRP7BP, NEUROG2, MIR424, TMEM145, PER3, CBLC, BORCS5, KIF4A, COP1, KIF18B, CCDC169-SOHLH2, OR2T1, SPAG8, TUT7, SLC9A5, OR10Q1, PTPRCAP, QRSL1, PCYT1B, MIR1181, EDIL3, TRUB1,
INHA, METTL6, HBZ, HELB, MIR4285, MIR185, RPS4Y1, SLC25A3, VTRNA2-1, STAMBPL1, ATXN7L3B, TPP2, SDF4, UTP6, ELP1, IFT38, AUH, CD300C, CYC1, FANCC, HSDL1, ETHE1, SLC25A16, PRLHR, DGCR5,
SPOCK1, OVOL1, RTL8A, SLC25A39, BRMS1L, GRAMD1C, STXBP5L, ASAH2B, URB2, HCFC1, ADO, TECPR1, CES1, RC3H2, MYOCD, OR1L4, TOMM40, SOWAHD, UBL5, RFT1, USP3, KDM4D, PGAP3, PPCDC, PSME3,
ARGLU1, MIR520E, PRDX3, OR13D1, GPN3, ARHGAP36, RBM26-AS1, SLC43A3, ATRIP, HVCN1, SLC71A1, TCHP, BAP1, TXNL4A, TOGARAM1, WDR33, SIGLEC5, ATP5MC3, ZNF544, GEN1, ZNF394, MRPS2, MOB3B, HCCS, TESMIN,
PHC3, LMAN2, STRAP, AURKB, CALML5, TTTY23, MCRIP2, IFT56, NLGN3, ARK2C, ATP23, CYP4F12, GLUD1, CEP170B, SYNDIG1L, RTL8B, PPP1R3D, EPHA3, ATP4A, SEC13, AAK1, GAD2, NDFIP1, CCDC137, RETREG2,
EPM2AIP1, AASS, TVP23B, CETN2, PTPRZ1, PNCK, NLRP14, IRF4, TBC1D26, DUSP2, SPACA5B, USE1, TTC32, MAGEC1, B3GAT3, ATP6V1B2, KIAA0586, RBM22, ULK4, ATP1A1-AS1, SNORD116-7, ZNF630, SLC19A2, RANGRF, IFT122,
ITGB3BP, FAU, MCM5, BBS1, DNMT3A, TRMT1, KCNK9, XRRA1, P2RX6P, MRPS27, TSHR, CYTH2, INA, DESI2, KCNQ2, MIR636, FKBP1A, HM13, PIK3R1, KISS1, SUMF2, OR2T5, HCG11, GLG1, IZUMO1R,
IRF9, ATRN, MTFR1, SNORD116-20, CXCL5, EIF3I, BDP1, SELENOS, TUBG2, TBX2, RAI14, EMD, L3MBTL3, METTL23, GSTCD, MCF2L-AS1, IPPK, KAT5, TNFRSF13C, CSTF3, METTL15, SYT6, ASCC3, RPA4, QPCTL,
PRPF6, ORC3, PIK3CD, INTS12, RAB11B, ARHGEF18, LHX2, BLCAP, CCNG1, DSTYK, SNORA52, RPL23AP7, TFB1M, ALG8, GATA6, MAGEA2B, TTTY23B, UGGT2, PSMG3-AS1, PNO1, AHI1-DT, ZNF184, GRWD1, RASL11B, METTL25B,
DNM2, ZNF846, SLC25A19, ALDH2, GEMIN7, ZNF510, MIR4664, COPS5, CPN2, CCDC71, CBLL2, HFM1, ROPN1B, SORL1, WFDC2, DCAF6, RGS18, PCOTH, RTL8C, RASGRF2, RASA3, SLC16A9, MIR323A, MIR146B, TRIP4,
TMEM151A, ZBTB17, ETNK2, ELL, FAIM2, ARVCF, ZNF576, ABCE1, IL20RA, CALR, CLEC4A, RAPGEF3, DERL1, BRSK2, FAM131A, OR13C5, ZMYM2, CAB39, ALKBH8, LFNG, FGD5, HNRNPR, ANO8, MIR509-1, CAP2,
NME6, KLHL24, SRGAP3, PREX2, NIPA1, ZNF620, OR2T3, ARRDC4, UBFD1, MTERF4, PDSS2, MCM3AP-AS1, THNSL1, GET1, ESM1, MIR4440, ATP6V0B, DNASE2, PABPC3, MRGPRD, SYNGR2, MTMR9, FABP5P3, NECTIN2, MIEN1,
TMX3, KHSRP, SNCB, EXOC5, CCN1, ACOX3, OSBPL5, ZSWIM6, MIX23, POLDIP3, URB1, UTP25, DCP1B, FITM2, S100PBP, TIMM17B, OPA3, VMA21, COG6, UBE4A, TSEN15, NR1H2, ASNSD1, KCTD5, MIR4688,
RAF1, UQCRFS1, IARS1, LCNL1, OBSL1, RBP1, MRPL58, ZBED8L, AKR1A1, ZNF512, CAMTA2, KIF2C, ZBTB25, CDK2AP2, NKAP, PUM3, PNMA3, NUDT7, POLRMT, CAMK2N1, TFIP11, KRTAP10-8, MFN2, PTPRU, MIR4254,
OR4Q3, MC1R, ZNF431, ARMCX6, RPS6KC1, NUFIP1, ANKRD39, CIMAP1A, SSX5, FOLH1B, BRWD1-AS2, ANGPTL7, GOLM1, SASS6, TGFBR1, CSNK1D, MFAP1, RARS1, SP7, ENTREP3, NIBAN1, COL20A1, SGF29, PHACTR4, NDUFB11,
KIF1A, PRDX2, EP400P1, BFAR, FTL, ACTL7A, HELQ, CCDC120, TBCD, CRADD, ADGRG1, NABP1, SNORD114-12, FAM86HP, NDUFB1, TOM1L2, CREG1, TMEM41B, TRAM1, CTU1, SCAMP3, NUDT4, SFT2D1, DEFA10P, TRIM33,
OR56B4, TMEM175, ZNF736, AMN1, NRIP3, XPNPEP3, DYNC1I2, ZNF329, ANKRD27, C1QL2, LGALS16, CNDP2, FGD3, MRPL55, LPAR6, SLC25A12, ABHD14A-ACY1, ATP6AP1, MARCHF6, SMC1A, RPUSD2, MSN, UNC13A, PPP3CB, SC5D,
LILRB3, RAPGEFL1, TOPBP1, NR4A2, MIR124-1, MDFI, RNF216P1, FBXO28, EEFSEC, TAX1BP3, TMEM126A, COPZ2, ADAM17, TNFSF9, MTMR2, SNORD116-24, SLTM, BLOC1S5-TXNDC5, FBXL6, LGI4, TNFRSF25, RNF26, DTWD1, RPGR, PICALM,
SRPK1, CLIC4, CASC15, S100G, EMG1, OTUD6A, SCFD1, SYS1-DBNDD2, SEC14L1, RFC5, MRPS16, LINC00487, KRTAP10-4, TMEM116, SRSF9, TBX6, TIMM21, FOXRED2, COMMD8, STAB1, NHLRC1, ISOC2, RPTOR, CENPC, ZG16,
CCDC180, ZNF786, EIF4E2, MIOS, RETREG3, MUC20, BPIFB2, FAM9A, MCRS1, ZC3HAV1L, TTTY18, DESI1, NRP2, ZC4H2, TMEM53, PAFAH1B1, EBPL, MLLT11, LINC00319, MIR4643, FTCD, ZNF486, UTP20, ZNF425, C1QTNF12,
UBE3D, HTATSF1, MRPL45P2, NOA1, NDUFB8, TMEM171, HSP90B1, DICER1-AS1, TIA1, CYP4F11, CTNNB1, LAPTM4A, ZNF564, DLST, ZBTB33, ZNF628, ISCA1, CYP11B2, MIR510, ZNF253, ZSCAN21, ASRGL1, PDCL3, LPAR1, SNX9,
NKX6-1, CGB2, TNFRSF1A, MSLNL, MTIF2, VPS4A, POFUT1, PTPRK, ENPP5, NDUFS4, NLE1, RPS7, SS18L2, PLXNA2, MAEA, PRLH, VCF1, SRSF2, ACADS, SLC39A8, FBXW2, NAA80, SERPINB5, PSMD8, PRELID2,
RWDD1, SLC36A4, ACER2, BRWD1, PCDHA8, GRIN2D, HMGCLL1, AP3M1, POP1, RAB39B, FAM224A, GINS4, TNFRSF10A, BTBD17, BTBD3, FKBP1A-SDCBP2, CEL, GUCA1A, DEPTOR, MIR1539, RBSN, SPPL2A, PTBP1, SKP2, USP11,
KMT5B, ANP32E, QTRT1, OTUD7A, MAGEA2, HIGD1A, ALAS1, CNTN2, SCAP, TMEM45A, PZP2P, PDXDC1, LACTB2, ZDBF2, IQCC, RNF115, DTYMK, FADS2, PQBP1, MCUB, CNKSR1, OR5D16, FAM111A, CD7, BZW2,
MED28, CEP295, SSR1, TTC23L, JMJD7, RDH11, RAB3C, NT5C, UBE2NL, CADPS2, STX5, SAMD12, ALKBH2, FHAD1, POLR1C, RHOH, ATP6V1C1, LRRC59, IRAK4, OR1J2, TIMM10B, ZNF638, VTA1, FSCN1, PRKAG1,
PTCRA, ETFDH, DTL, SNORD116-4, CENPQ, MAP3K11, ERCC6, RNFT2, OR2T27, KCTD18, MIR7-3, HERPUD2, NAA20, MIR3178, POU4F2, ANK2, MIR4758, HIBADH, JRKL, SLC39A14, CILK1, SUMO3, COX4I1, MIR4737, DUSP11,
RIC8B, OS9, DNASE1, APOOL, RNF41, UBA2, MIR1306, STEAP4, BGN, UGGT1, NLGN4X, MRPL49, GCC1, OTUB2, NECAP1, FHOD1, ATG14, KCNA6, MIR152, ARMC2, SELENBP1, EXD3, ZNF837, TBC1D28, WSCD1,
MIR718, HSPA2, FZD7, COA4, ZFP42, LTBP1, MORF4L2, HSPA13, MIR3196, SPECC1, SETD4, RUBCN, OR52N2, CDKL2, SCUBE2, KRTAP4-9, ZNF593, GJC3, EIF2S2, MTSS2, SRSF11, MIR4800, MIR9-3, YTHDC1, MIR4793,
DEPDC1, EEF1AKMT1, RABIF, ADAMTS2, RASGEF1C, APOC1, WWOX, CEP152, SNORD116-11, DNM1, NTNG1, KLHL1, GSTM3, SMG8, ZNF415, BTF3, UQCRQ, DNAH10, ANAPC13, RPS16, TMEM74, SART1, MFNG, NWD2, ZNF74,
CTSC, AP1M2, NME7, VWA5B1, GAS2L3, DEFB1, UTP14A, MKRN2, USP39, PRPSAP1, TALDO1, MAD2L1, SGMS2, IQSEC1, PEX14, GALNT3, PARVG, TTTY6B, GNPTG, DENR, SNORA11D, DPH1, PPP2CA, MAP9, MIR3155B,
DNAJC11, DVL3, PTDSS2, ADIPOR2, SNORD116-22, PXYLP1, RHEBL1, MYO15A, PLBD1, ABHD14A, CCDC117, MCEE, ARMC7, RCE1, SET, ERAL1, H4C7, ZACN, OR2A4, UPRT, DEFB123, ADAMTS9-AS2, PLEKHG6, COA8, NDUFB7,
KDM5C, ACSF3, RANBP3, SLC35G5, ZNF641, TRIM42, RPF2, PCGF6, PUS3, LRFN1, RFX4, STK38L, MED29, SCX, PPIE, ATP6V1H, TTTY5, MXI1, CPXM1, CHD4, GCNT3, POLR2B, SPC24, PNPT1, TMEM101,
SIX2, RACGAP1, ZNF844, DRAP1, SHANK3, SRBD1, EEPD1, SNORD116-10, NOTCH3, PMS2P3, CCDC8, MTMR8, PGAP2, OCLN, NFS1, RNH1, NDUFV2, PABPC1L2B, SLC22A25, DAGLB, ZNF506, TUBB4B, JAM3, LAMA2, PRPF40B,
RNF11, ITGAV, SMYD4, NOC4L, MAGEF1, MAOA, GPC2, PRPF3, GOLGA7B, ZNF587, KIAA0319, SLAIN1, MARK1, ATP1A2, ALDOA, SLC25A42, TMED7, PRMT9, BCORP1, RPS28, SIGIRR, CD248, COQ10B, C1QL4, ADIPOR1,
LRRC24, FEN1, FAN1, MIR100HG, SRPRA, DHH, SNORD116-21, MBOAT7, NECTIN3, ACTRT1, STEAP2, TMEM147, THOC2, CTDSPL2, ERP44, NOP16, ZNF530, TAPT1-AS1, KLHDC4, SLC8A2, SAR1A, TEAD1, SLC6A9, CASTOR3P, NFASC,
IFT70A, DPY19L1, KLK4, SAR1B, DIABLO, TERF2, SPIN4, PCM1, CLU, BPNT2, SMC3, ERMN, EGR4, MNAT1, CCDC51, CGNL1, FOXL2, GBA1, PPP4R2, ERBIN, MYO18A, PDHA1, SURF4, MRPS31, TJAP1,
BRD3, RANGAP1, BLM, VAMP2, JPT1, MIR4281, PDE4A, TIMMDC1, SDAD1, CCND3, PDGFRA, QTRT2, ST7-AS1, NGFR, CDH15, GLYCTK, CDRT15P1, CREBZF, MIR4519, LY6H, ZNF205, CLDN19, GPC6, GABRG3, OR4X1,
GNPDA2, THBS2, ALOX12, TBL1Y, EPCAM, MIR3177, AGPAT4, ZNF767P, WDR17, PCNX3, FOXF2, MAST4, NELFB, UBXN6, TUFM, CSRNP2, RINT1, IL1RAPL2, CSNK2A3, AGO3, ISLR2, ORM2, ARPC3, KCTD2, SLC26A10P,
ICAM4, LRRC36, DNAH14, AGXT2, UTP11, TTPAL, CSTF2, AEN, CDC42, VAX2, RASL10B, CYP11B1, MARCHF5, CYP2D6, TMEM186, KLC1, ANXA6, SPG7, MIR4522, TBCCD1, HSPB7, VWA8, CPT1C, OR1N2, NSMCE4A,
NCAPH2, TTF1, PLK5, ANAPC7, FARSA, PHLDA1, POLR1B, MIR3191, MIR744, TG, NUP43, TBL2, RMDN1, SLC26A6, USP14, UBE2C, BCKDHB, TAF1, EP400, SNORD116-8, SLC52A2, KRT19, EID2, CEP72, CHD2,
IGHMBP2, PFN4, BLZF1, PITPNA, POLK, GSTP1, CDCA8, ALDH1B1, DLL4, FAM27E5, PBK, HYAL3, CNTROB, CYP2A13, GPR119, UTP4, ALPG, MT2A, EXOC1, SNX5, IRF2BPL, APLF, CYP2U1, COX17, RPL35A,
TXNRD1, SNHG20, RANBP2, RNF187, STOML1, MIR758, SEC14L5, TMEM177, CIBAR1-DT, GLP1R, PLS1, VAMP1, CCND2, BEST4, FPGS, RAB5B, C2CD5, ZNF408, HDAC10, CALM3, EIF3G, HAS1, DNTTIP1, ZCCHC12, NSDHL,
NAP1L5, MIR1276, MIR204, GPALPP1, DPP3, SIGLEC16, PI3, BCL7C, RCHY1, APTX, TUBA4B, KCNJ2-AS1, REXO1, HAUS7, PRSS55, VPS13A, SAGE1, MDH2, COA3, VPS33B, MTG2, CIB2, TRIM64, STOM, RASGRF1,
ADAMTS13, VDAC2, TAF1C, ERCC8, CERS4, HNRNPM, GIT2, MEX3B, OCIAD2, TOMM22, CISD1, RPS3A, ARG2, FRG1, KIAA1549, COLEC12, CUL4B, HSFX1, BATF2, LYSMD3, SCG3, STXBP2, SPCS2, SLC6A2, TBXA2R,
RAB11A, UBOX5, DET1, PRKAB1, TMEM120A, MRPL39, IRS2, METTL9, GPR37, LINC00511, NPRL3, GK, ABCD3, THRAP3, H2BW2, CLK2P1, THAP7, MIR3690, PALS1, CADM1, SLC31A1, GAS2L1, CTSH, ANKRD26, S100A9,
RCBTB1, CC2D1A, SLC22A8, DDX39A, SIKE1, HADHA, ZNF485, CPEB3, ZNF583, TOMM20L, XGY2, ZNHIT6, RPS27, GSR, NPHP1, FCHO2, LRPAP1, NTSR2, ZNF652, RBM25, FLVCR1-DT, MTHFSD, SLC50A1, NQO2, GOLGA5,
GHITM, CWC27, KRTAP10-7, CDC42BPG, PIGY, MIR1249, CRIP3, SEC62, TUBGCP3, KBTBD6, PPP1R9A, DNAJC30, POLA1, SH3TC1, SPA17, MIR3155A, RGS5, SLC8B1, RNF166, KLHL17, TMSB10, AP2B1, ICE2, CNOT1, EED,
GATD1, DLX1, CD164, C1QL1, AMACR, RHOXF1, ZNF354C, PIM2, PLA2G4D, SLC35G3, RCAN2, HTR7, IRX5, AARS1, DNAJC27-AS1, DDA1, NRADDP, MAN2C1, TRANK1, PDS5B, GADL1, CAMK4, NMRK2, STYK1, DOK7,
MIR638, ATP1A3, CELP, CLCC1, TACC2, EPHX2, NOL8, CENPL, ZNF771, SDHAP3, DCLK3, MON2, RARS2, FOXRED1, DNAJC24, FFAR4, UNC93B1, PSMD12, LYRM4, MTNR1A, ARFGAP2, SST, SAE1, FGFR4, LGALS3BP,
PLEKHA2, PTPN23, SLC38A10, TCEA1, MYL7, RTN4IP1, IK, LONP2, GLUD2, GNAI3, CD200, MCPH1, POLD3, CES2, AP5M1, HES5, CHEK2, ZNF230, LAP3, SLC2A13, ZBTB20-AS1, TESC, TTC9B, REEP2, MRPL18,
PTAFR, RPRM, GPAA1, CES4A, CHDH, ACAA2, RAB39A, OSBPL2, DERL3, UQCRC1, IFNA22P, VDAC3, CTRB2, RFC3, PRDX4, SNORA49, ATP5ME, RLIM, ING2, CACNG5, ACOXL, WARS1, PRAMEF12, CELSR3, IP6K1,
RPUSD4, JMJD8, LAIR1, PLCXD1, LSM6, NRGN, VPS28, RPRD1A, GTPBP8, ZNF266, CRB3, MIMS1, PXK, EYA3, ADGRB2, FIBP, SNCG, EPHA2, SNORD116-2, EID3, CACNG4, KIF20A, XBP1, TIGIT, PCDHA6,
EIF2B3, SPAG11B, DRC8, NOM1, MIR3188, PCYT2, MOV10L1, SGPP2, HLX, MCIDAS, MIB2, GMDS, NUDT10, COL1A2, MIR1197, ADGRL4, SUCLG1, STARD3NL, TMEM51, RDM1, TNS1, POGLUT2, UGT1A4, MPHOSPH10, CA4,
OR4C12, PCNA, TM7SF3, RBX1, MTDH, SUMF1, PGPEP1, DNAJC16, TEX11, SPINT2, XPO4, KIF23, SLC35G1, AKAP9, FAM117B, FBXW8, GPR153, CXCL2, CDC34, TACR1, SHLD2, TCEAL6, TLE3, IPO9, RAD51,
PIP5K1A, BMP2K, GAN, CKB, UBA7, DNAJC8, SCGB2B2, SNORA69, FSD1L, PPP2R3C, S100A10, MIR3689F, CCIN, OR52K1, LIN7B, EDC4, MUC12, ALS2, ZNF879, GALE, MED23, GRIN1, ISX, KYAT1, KRTAP19-4,
RAB29, DCDC1, GEMIN2, PCDH19, PAF1, RAB23, NUP98, PLEKHM3, PES1, AP1M1, SORD, GADD45GIP1, NEK5, OPN4, BIRC5, PASK, RCCD1, ATAD5, RBM19, SPTLC1, KLHL42, VWF, TXNDC5, EHD3, HPS3,
ATP2B3, CTU2, ZBTB43, SH3TC2, ZNF300, ADGRF5, MFN1, TBC1D20, LIMA1, SEM1, RBFOX2, DLEU7, CLDN6, PRR14L, LUC7L3, CHRNB1, GP9, TFDP3, PRMT7, AMMECR1, ATPAF1, PSMA8, APC2, RECQL, SLC75A1,
EIPR1, RTCA, TLR1, CDC14B, UBXN2A, CYBRD1, CCPG1, EIF2A, BTG3, DPY19L2P4, CHMP3, MED4, WDR31, BST1, SUMO4, DUSP15, TENM1, OR52W1, SNRPF, JMJD7-PLA2G4B, SUPT6H, GOLT1B, SBDS, SECISBP2L, ALG11,
MARCHF8, SUMO2, PTRH1, ETFA, TWF2, ZC3H12A, RSBN1L, ATP5F1D, ARRDC2, ATXN8OS, RPL26L1, KHDRBS2, CLN5, FGF12, NEURL3, VRK2, POLE3, TK1, IDE, ZNF785, FAM131C, EPDR1, PRR9, MMP20, MAGEA1,
RNF216, SERPINF1, CNTD1, PIGL, ENTPD6, MIPEP, ZNF684, SNORA26, HSD3B7, CNOT3, WASHC2EP, TNFRSF13B, SNORA11E, MFAP3, LINC00200, PTPN6, PEX12, HMGB2, ATL3, POLA2, MIS18A, RYR2, TOP3A, PRSS8, ZNF229,
PALB2, BNIP1, DIP2B, CAPNS1, PHB2, KCNT1, B4GALNT1, MAPKAP1, SIGLEC14, MNMIP1, TNKS2, INPP5B, HAUS6, ENOSF1, IRAG1-AS1, MIR4750, OPRM1, SF3A3, RRP7A, ZDHHC4, TMEM183A, DRD1, NACAD, ARL5B, CLPX,
PGK1, ATP1A1, TACO1, DDX46, ZNF683, NAT9, NLRX1, MFGE8
